microRNA set: Phagosome
Species: Mus musculus
Database: miEAA, KEGG mature

microRNAs (192):
mmu-miR-291b-5p, mmu-miR-291a-5p, mmu-miR-466k, mmu-miR-298-5p, mmu-miR-466f-3p, mmu-miR-30e-5p, mmu-miR-295-3p, mmu-miR-876-3p, mmu-miR-294-3p, mmu-miR-3473d, mmu-miR-203-3p, mmu-miR-5133, mmu-miR-148a-3p, mmu-miR-466p-3p, mmu-miR-741-3p, mmu-miR-1907, mmu-miR-425-5p, mmu-miR-19b-3p, mmu-miR-3062-5p, mmu-miR-698-3p, mmu-miR-5114, mmu-miR-291a-3p, mmu-miR-665-3p, mmu-miR-3073a-5p, mmu-miR-3097-5p,
mmu-miR-129-5p, mmu-miR-186-5p, mmu-miR-7017-5p, mmu-miR-489-3p, mmu-miR-3112-5p, mmu-miR-3471, mmu-miR-1190, mmu-miR-10a-5p, mmu-miR-29a-3p, mmu-miR-466q, mmu-miR-466o-3p, mmu-miR-34b-5p, mmu-miR-196b-5p, mmu-miR-9-5p, mmu-miR-145a-5p, mmu-miR-466j, mmu-miR-329-3p, mmu-miR-509-5p, mmu-miR-5127, mmu-miR-1896, mmu-miR-369-3p, mmu-miR-7b-5p, mmu-miR-142a-3p, mmu-miR-181b-5p, mmu-miR-1968-5p,
mmu-miR-27a-3p, mmu-miR-5135, mmu-miR-1906, mmu-miR-470-5p, mmu-miR-466h-5p, mmu-miR-6920-5p, mmu-miR-214-3p, mmu-miR-149-5p, mmu-miR-181a-5p, mmu-miR-1930-5p, mmu-miR-883b-3p, mmu-miR-140-5p, mmu-miR-669m-5p, mmu-miR-5125, mmu-miR-3106-5p, mmu-miR-433-3p, mmu-miR-201-5p, mmu-miR-323-5p, mmu-miR-301b-3p, mmu-miR-448-5p, mmu-miR-10b-5p, mmu-miR-455-5p, mmu-miR-3074-1-3p, mmu-miR-297a-5p, mmu-miR-5627-5p,
mmu-miR-883a-3p, mmu-miR-761, mmu-miR-3572-3p, mmu-miR-15b-5p, mmu-miR-196a-5p, mmu-miR-204-5p, mmu-miR-182-5p, mmu-miR-1199-5p, mmu-miR-105, mmu-miR-467f, mmu-miR-322-5p, mmu-miR-1194, mmu-miR-326-3p, mmu-miR-344d-3p, mmu-miR-181d-5p, mmu-miR-292a-5p, mmu-miR-486a-5p, mmu-miR-17-5p, mmu-miR-882, mmu-miR-764-3p, mmu-miR-181c-5p, mmu-miR-34b-3p, mmu-miR-1224-5p, mmu-miR-324-3p, mmu-miR-302b-3p,
mmu-miR-302a-3p, mmu-miR-466l-5p, mmu-miR-3077-3p, mmu-miR-136-5p, mmu-miR-758-3p, mmu-miR-343, mmu-miR-223-3p, mmu-miR-712-5p, mmu-miR-137-3p, mmu-miR-124-3p, mmu-miR-410-3p, mmu-miR-100-5p, mmu-miR-344e-3p, mmu-miR-361-5p, mmu-miR-1b-5p, mmu-miR-466m-5p, mmu-miR-3475-3p, mmu-miR-335-5p, mmu-miR-211-5p, mmu-miR-127-3p, mmu-miR-148b-3p, mmu-miR-374c-5p, mmu-miR-328-3p, mmu-miR-3058-5p, mmu-miR-677-5p,
mmu-miR-199a-5p, mmu-miR-883a-5p, mmu-miR-15a-5p, mmu-miR-669c-3p, mmu-miR-466n-5p, mmu-miR-3473a, mmu-miR-466b-3p, mmu-miR-290a-5p, mmu-miR-150-5p, mmu-miR-466m-3p, mmu-miR-34a-5p, mmu-miR-1188-5p, mmu-miR-99b-5p, mmu-miR-541-5p, mmu-miR-448-3p, mmu-miR-377-3p, mmu-miR-667-3p, mmu-miR-693-3p, mmu-miR-497a-5p, mmu-miR-669f-3p, mmu-miR-195a-5p, mmu-miR-207, mmu-miR-466i-5p, mmu-miR-804, mmu-miR-3473c,
mmu-miR-340-5p, mmu-miR-99a-5p, mmu-miR-409-3p, mmu-miR-1264-3p, mmu-miR-342-3p, mmu-miR-3059-5p, mmu-miR-320-3p, mmu-miR-1954, mmu-miR-1960, mmu-miR-709, mmu-miR-330-5p, mmu-miR-155-5p, mmu-miR-3110-5p, mmu-miR-673-3p, mmu-miR-24-3p, mmu-miR-486b-5p, mmu-miR-185-5p, mmu-miR-466d-5p, mmu-miR-546, mmu-miR-362-5p, mmu-miR-374b-5p, mmu-miR-466c-3p, mmu-miR-302d-3p, mmu-miR-493-3p, mmu-miR-1894-5p,
mmu-miR-362-3p, mmu-miR-378a-3p, mmu-miR-152-3p, mmu-miR-331-3p, mmu-miR-26a-5p, mmu-miR-339-5p, mmu-miR-16-5p, mmu-let-7b-5p, mmu-miR-126a-5p, mmu-miR-876-5p, mmu-miR-122-5p, mmu-let-7e-5p, mmu-miR-674-5p, mmu-miR-1195, mmu-miR-466i-3p, mmu-miR-3089-5p, mmu-miR-1950
